Organism: Danio rerio
Source: FishEnrichr library GO Biological Process GeneRIF Predicted zscore
Set type: genes predicted for the term from their co-expression with genes already linked to it

Genes (98):
- ajuba (ajuba LIM protein)
- akap12b (A-kinase anchoring protein 12b)
- amotl2a (angiomotin like 2a)
- apela (apelin receptor early endogenous ligand)
- arf1 (ARF GTPase 1)
- arf5 (ADP-ribosylation factor 5)
- asb11 (ankyrin repeat and SOCS box containing 11)
- atp2b1a (ATPase plasma membrane Ca2+ transporting 1a)
- bmp2b (bone morphogenetic protein 2b)
- brd2a (bromodomain containing 2a)
- ccne1 (cyclin E1)
- cdc25b (cell division cycle 25B)
- cdk9 (cyclin dependent kinase 9)
- cdt1 (chromatin licensing and DNA replication factor 1)
- chd7 (chromodomain helicase DNA binding protein 7)
- chd8 (chromodomain helicase DNA binding protein 8)
- ctcf (CCCTC-binding factor (zinc finger protein))
- cxcr4a (C-X-C motif chemokine receptor 4a)
- cyp26a1 (cytochrome P450 family 26 subfamily A member 1)
- ddx27 (DEAD-box helicase 27)
- ddx39ab (DExD-box helicase 39Ab)
- dkc1 (dyskerin pseudouridine synthase 1)
- dtl (denticleless E3 ubiquitin protein ligase adapter)
- dvl2 (dishevelled segment polarity protein 2)
- eif4ebp3l (eukaryotic translation initiation factor 4E binding protein 3, like)
- elavl1a (ELAV like RNA binding protein 1a)
- esco2 (establishment of sister chromatid cohesion N-acetyltransferase 2)
- etv4 (ETS variant transcription factor 4)
- ezh2 (enhancer of zeste 2 polycomb repressive complex 2 subunit)
- fbl (fibrillarin rRNA 2'-O-methyltransferase)
- fgfr1a (fibroblast growth factor receptor 1a)
- foxh1 (forkhead box H1)
- gdf3 (growth differentiation factor 3)
- gna13b (G protein subunit alpha 13b)
- gpc4 (glypican 4)
- grhl3 (grainyhead like transcription factor 3)
- gspt1l (G1 to S phase transition 1, like)
- has2 (hyaluronan synthase 2)
- hcfc1a (host cell factor C1a)
- hdac1 (histone deacetylase 1)
- her5 (hairy-related 5)
- her7 (hairy and enhancer of split related-7)
- id1 (inhibitor of DNA binding 1, HLH protein)
- irx7 (iroquois homeobox 7)
- kri1 (KRI1 homolog)
- lbr (lamin B receptor)
- leo1 (LEO1 component of Paf1/RNA polymerase II complex)
- lpar2b (lysophosphatidic acid receptor 2b)
- mapk14a (mitogen-activated protein kinase 14a)
- ncaph (non-SMC condensin I complex, subunit H)
- nipblb (NIPBL cohesin loading factor b)
- pcdh18b (protocadherin 18b)
- pcna (proliferating cell nuclear antigen)
- pias4a (protein inhibitor of activated STAT, 4a)
- pip5k1aa (phosphatidylinositol-4-phosphate 5-kinase, type I, alpha, a)
- plrg1 (pleiotropic regulator 1)
- pou5f3 (POU domain, class 5, transcription factor 3)
- prim1 (DNA primase subunit 1)
- ptbp1a (polypyrimidine tract binding protein 1a)
- rac1a (Rac family small GTPase 1a)
- rap1aa (RAP1A, member of RAS oncogene family a)
- rarab (retinoic acid receptor, alpha b)
- ror2 (receptor tyrosine kinase-like orphan receptor 2)
- ryk (receptor like tyrosine kinase)
- sae1 (SUMO1 activating enzyme subunit 1)
- sall4 (spalt-like transcription factor 4)
- sfrp1a (secreted frizzled-related protein 1a)
- slc16a1b (solute carrier family 16 member 1b)
- slc39a6 (solute carrier family 39 member 6)
- slc43a1a (solute carrier family 43 member 1a)
- smad5 (SMAD family member 5)
- smarca4a (SWI/SNF related BAF chromatin remodeling complex subunit ATPase 4a)
- smo (smoothened, frizzled class receptor)
- snai1a (snail family zinc finger 1a)
- snu13b (SNU13 homolog, small nuclear ribonucleoprotein b (U4/U6.U5))
- snw1 (SNW domain containing 1)
- sox11a (SRY-box transcription factor 11a)
- sox11b (SRY-box transcription factor 11b)
- sox19a (SRY-box transcription factor 19a)
- sox3 (SRY-box transcription factor 3)
- sp5l (Sp5 transcription factor-like)
- sppl3 (signal peptide peptidase 3)
- ssrp1a (structure specific recognition protein 1a)
- stm (starmaker)
- tbx16 (T-box transcription factor 16)
- tdgf1 (teratocarcinoma-derived growth factor 1)
- tor1 (torsin family 1)
- tp53 (tumor protein p53)
- tsen54 (TSEN54 tRNA splicing endonuclease subunit)
- ttk (ttk protein kinase)
- uhrf1 (ubiquitin-like with PHD and ring finger domains 1)
- vangl2 (VANGL planar cell polarity protein 2)
- vgll4l (vestigial like 4 like)
- vox (ventral homeobox)
- vrtn (vertebrae development associated)
- wee1 (WEE1 G2 checkpoint kinase)
- wnt11 (wingless-type MMTV integration site family, member 11)
- ybx1 (Y box binding protein 1)

Gene list: positive regulation of myeloid cell differentiation (GO:0045639)
